Gene list: negative regulation of nervous system development
Species: Homo sapiens
Database: Harmonizome dataset GO Biological Process Annotations 2015
Description: Any process that stops, prevents, or reduces the frequency, rate or extent of nervous system development, the origin and formation of nervous tissue. (Gene Ontology, GO_0051961)
Link: http://amigo.geneontology.org/amigo/term/GO:0051961
Set type: biological process

Genes (210):
ADCY6, ADCYAP1, ADGRG1, APBB1, APP, ARHGAP4, ARHGDIA, ARHGEF1, ARHGEF15, ARHGEF2, ASCL1, ASCL2, ASPM, ATF5, BDNF, BMERB1, BMP7, BMPR1A, CALR, CBFA2T2, CDK5, CDK5R1, CDK5RAP2, CDKL3, CEND1,
CIB1, CIT, CNTF, CNTN2, CNTN4, COL3A1, CTDSP1, CTNNA1, CTNNB1, DAB1, DCC, DGUOK, DICER1, DIXDC1, DLL1, DLL3, DLX1, DLX2, DPYSL3, DRAXIN, DRD3, DTX1, DUSP10, DYNLT1, EDNRB,
EFNA1, EIF2AK3, EPHA4, EPHB2, F2, FGF13, FGFR3, FIG4, FKBP4, FOXA2, FUOM, GDI1, GFAP, GFI1, GLI3, GNRH1, GORASP1, GPR161, GPR173, GPR37L1, GSK3B, HDAC2, HES1, HES5, HMG20A,
HOOK3, HOXA2, ID2, ID4, IFNG, IFT122, IFT54, INPP5J, IRX3, ISL1, ISL2, ITGB1, ITM2C, JAG1, KANK1, KATNA1, KCTD11, KIAA0319, KLK8, LBX1, LGALS1, LIN28A, LINGO1, LMTK1, LMX1A,
LPAR1, LRP4, LRP6, MAG, MBP, MED1, MEIS1, MIB1, MT3, MTMR2, MYCN, NEUROD2, NF1, NGEF, NGFR, NKX2-2, NKX6-1, NKX6-2, NOG, NOTCH1, NOTCH3, NR2E1, NR2F1, NRP1, NTN1,
NTRK3, OLFM1, OLIG2, OMG, PAFAH1B1, PAQR3, PAX6, PBX1, PCM1, PHOX2B, PLK2, PLXNA3, PMP22, PRKACA, PRKACB, PRPF19, PSEN1, PTEN, PTK2, PTPRG, PTPRO, RAP1GAP2, RAPGEF2, REST, RFX4,
RHOA, RMP64, RNF10, RNF6, ROBO2, RTN4, RTN4R, RUFY3, SEMA3A, SEMA3F, SEMA4F, SEMA5A, SEZ6, SIRT2, SIX3, SKI, SLC6A4, SLIT1, SLIT2, SNAPIN, SORL1, SOX11, SOX2, SOX3, SOX8,
SOX9, SPART, SPOCK1, SPP1, SRGAP2, SRGAP2C, STAT3, STMN2, SUFU, SYNGAP1, TBX6, TGFB1, THY1, TLX2, TLX3, TNFRSF21, TNR, TP53, TP73, TRIM11, TRPV4, TSPO, TTC3, TULP3, ULK1,
ULK2, VAX1, VIM, WNT3, WNT3A, WNT5A, WNT7A, YWHAH, ZHX2, ZNF536
